# positive regulation of MAPK cascade

Organism: Gallus gallus
Source: Gene Ontology annotations
Aspect: biological process
Evidence codes: IBA biological aspect of ancestor; IEA electronic annotation; ISS sequence or structural similarity

Any process that activates or increases the frequency, rate or extent of signal transduction mediated by the MAPK cascade.

Genes annotated directly (5):
- CHRNA7 (cholinergic receptor nicotinic alpha 7 subunit): involved in, ISS PMID:8145738
- EPGN (epithelial mitogen): involved in, ISS; IEA
- LAMTOR1 (late endosomal/lysosomal adaptor, MAPK and MTOR activator 1): involved in, IEA; IBA
- MOS (v-mos Moloney murine sarcoma viral oncogene homolog): involved in, IEA; IBA
- NTRK2 (neurotrophic receptor tyrosine kinase 2): involved in, ISS

Genes annotated directly: involved in, IEA (50):
A0A8V0YDX3, A0A8V0YYM3, A0A8V0Z6Z5, ADRA1B, ADRA2A, ADRA2B, AVPR1B, BMP2, C1orf106, CARTPT, CAV2, CD81, DAB2IP, DFNA5, DHX33, DRD4, EDN3, EIF2AK2, EPHA8, ERP29, FZD7, GADD45G, GHRL, GPER1, GRM1,
GRM4, HGF, HRAS, IGF1, IL1RAP, JCAD, KDR, KIT, LAPTM5, LOC100859819, LOC107055388, LRRK2, MAP3K7, MYDGF, NKD1, PECAM1, RAF1, RET, ROBO1, RYK, SHC1, SLCO3A1, TNFSF11, WWC1, ZNF622

Genes annotated directly: involved in, IBA; IEA (14):
FGFR3, INSR, GPR37, BCAR3, FLT4, EGF, GPR37L1, EGFR, TEK, IGF2, FGFR2, FLT1, FGF10, FGFR1

Genes annotated directly: involved in, IBA (19):
- AKAP13 (A-kinase anchoring protein 13)
- A0A8V0XH48
- FGF16 (fibroblast growth factor 16)
- FGF20 (fibroblast growth factor 20)
- FGF22 (fibroblast growth factor 22)
- FGF4 (fibroblast growth factor 4)
- ERBB4 (erb-b2 receptor tyrosine kinase 4)
- FGF8 (fibroblast growth factor 8)
- FGF1 (fibroblast growth factor 1)
- ERBB2 (erb-b2 receptor tyrosine kinase 2)
- FGF23 (fibroblast growth factor 23)
- FGF6 (fibroblast growth factor 6)
- IGF1R (insulin like growth factor 1 receptor)
- A0A8V0Z822
- FGF2 (fibroblast growth factor 2)
- FGF3 (fibroblast growth factor 3)
- ERBB3 (erb-b2 receptor tyrosine kinase 3)
- FGF9 (fibroblast growth factor 9)
- FGF19 (fibroblast growth factor 19)

Further genes annotated to more specific terms (117):
- HIPK2 (homeodomain interacting protein kinase 2)
- TIRAP (TIR domain containing adaptor protein)
- PDCD10 (programmed cell death 10)
- ADCYAP1 (adenylate cyclase activating polypeptide 1)
- MYOC (myocilin)
- ZC3H12A (zinc finger CCCH-type containing 12A)
- PDGFD (platelet derived growth factor D)
- RAPGEF2 (Rap guanine nucleotide exchange factor 2)
- FGB (fibrinogen beta chain)
- ERN2 (endoplasmic reticulum to nucleus signaling 2)
- A0A8V1AGZ7
- FGG (fibrinogen gamma chain)
- FZD4 (frizzled class receptor 4)
- SEMA7A (semaphorin 7A)
- TGFB2 (transforming growth factor beta 2)
- ERN1 (endoplasmic reticulum to nucleus signaling 1)
- LOC107049953 (semaphorin-4C-like)
- FSHR (follicle stimulating hormone receptor)
- LOC107050692 (serine/threonine-protein kinase TAO2-like)
- SRC (SRC proto-oncogene, non-receptor tyrosine kinase)
- SH3RF2 (SH3 domain containing ring finger 2)
- MAP2K1 (mitogen-activated protein kinase kinase 1)
- NPS (neuropeptide S)
- TENM1 (teneurin transmembrane protein 1)
- MBIP (MAP3K12 binding inhibitory protein 1)
- MAPK8IP1 (mitogen-activated protein kinase 8 interacting protein 1)
- TLR3 (toll like receptor 3)
- NOTCH1 (notch 1)
- CRKL (CRK like proto-oncogene, adaptor protein)
- FGFR4 (fibroblast growth factor receptor 4)
- DUSP15 (dual specificity phosphatase 15)
- CARD9 (caspase recruitment domain family member 9)
- PDE8A (phosphodiesterase 8A)
- SH3RF1 (SH3 domain containing ring finger 1)
- PLCB1 (phospholipase C beta 1)
- A0A8V0XN35
- PTK2B (protein tyrosine kinase 2 beta)
- CALCR (calcitonin receptor)
- MC5R (melanocortin 5 receptor)
- DUSP22 (dual specificity phosphatase 22)
- PTPN11 (protein tyrosine phosphatase non-receptor type 11)
- TRAF4 (TNF receptor associated factor 4)
- ALKAL2 (ALK and LTK ligand 2)
- ARHGAP8 (Rho GTPase activating protein 8)
- A0A8V0XIK0
- TREM2 (triggering receptor expressed on myeloid cells 2)
- DNAJC27 (DnaJ heat shock protein family (Hsp40) member C27)
- LOC107051449 (beta-arrestin-1)
- TRAF6 (TNF receptor associated factor 6)
- FFAR4 (free fatty acid receptor 4)
- ARL6IP5 (ADP ribosylation factor like GTPase 6 interacting protein 5)
- NDRG4 (NDRG family member 4)
- AAED1 (AhpC/TSA antioxidant enzyme domain containing 1)
- PLA2G5 (phospholipase A2 group V)
- CD44 (CD44 molecule)
- PTPN22 (protein tyrosine phosphatase non-receptor type 22)
- FERMT2 (fermitin family member 2)
- ACKR3 (atypical chemokine receptor 3)
- MIF (macrophage migration inhibitory factor)
- STK25 (serine/threonine kinase 25)
- SH3RF3 (SH3 domain containing ring finger 3)
- CD74 (CD74 molecule)
- RNF13 (ring finger protein 13)
- WDR62 (WD repeat domain 62)
- GAREM1 (GRB2 associated regulator of MAPK1 subtype 1)
- TNFRSF11A (TNF receptor superfamily member 11a)
- GDF6 (growth differentiation factor 6)
- RAMP3 (receptor activity modifying protein 3)
- NOTCH2 (notch 2)
- TRPV4 (transient receptor potential cation channel subfamily V member 4)
- TNFRSF19 (TNF receptor superfamily member 19)
- SPRY2 (sprouty RTK signaling antagonist 2)
- FZD10 (frizzled class receptor 10)
- P2RY6 (pyrimidinergic receptor P2Y6)
- NTRK1 (neurotrophic receptor tyrosine kinase 1)
- CSF1R (colony stimulating factor 1 receptor)
- TNIK (TRAF2 and NCK interacting kinase)
- TNFAIP8L3 (TNF alpha induced protein 8 like 3)
- EPHA4 (EPH receptor A4)
- THPO (thrombopoietin)
- PRKCZ (protein kinase C zeta)
- NPSR1 (neuropeptide S receptor 1)
- MAP3K12 (mitogen-activated protein kinase kinase kinase 12)
- BRAF (B-Raf proto-oncogene, serine/threonine kinase)
- PDGFC (platelet derived growth factor C)
- GPR55 (G protein-coupled receptor 55)
- HAND2 (heart and neural crest derivatives expressed 2)
- WNT7B (Wnt family member 7B)
- PTPRC (protein tyrosine phosphatase, receptor type C)
- APP (amyloid beta precursor protein)
- OSGIN1 (oxidative stress induced growth inhibitor 1)
- MAP3K5 (mitogen-activated protein kinase kinase kinase 5)
- PHB2 (prohibitin 2)
- RELL1 (RELT like 1)
- MFHAS1 (malignant fibrous histiocytoma amplified sequence 1)
- TAOK1 (TAO kinase 1)
- PDGFRB (platelet derived growth factor receptor beta)
- BMP4 (bone morphogenetic protein 4)
- MAP3K4 (mitogen-activated protein kinase kinase kinase 4)
- EDAR (ectodysplasin A receptor)
- SERPINF2 (serpin family F member 2)
- PDE8B (phosphodiesterase 8B)
- NRG1 (neuregulin 1)
- TPD52L1 (tumor protein D52-like 1)
- DSTYK (dual serine/threonine and tyrosine protein kinase)
- RASSF2 (Ras association domain family member 2)
- STK39 (serine/threonine kinase 39)
- GPNMB (glycoprotein nmb)
- TAOK3 (TAO kinase 3)
- NGF (nerve growth factor)
- EDA2R (ectodysplasin A2 receptor)
- BIRC8 (baculoviral IAP repeat containing 8)
- GCG (glucagon)
- CD36 (CD36 molecule)
- KLHDC10 (kelch domain containing 10)
- AXIN1 (axin 1)
- RELL2 (RELT like 2)

Identifier: GO:0043410
Synonyms: positive regulation of MAP kinase cascade; positive regulation of MAP kinase kinase kinase cascade; positive regulation of MAPKKK cascade; positive regulation of mitogen activated protein kinase kinase kinase cascade; positive regulation of mitogen-activated protein kinase cascade; positive regulation of mitogen-activated protein kinase kinase kinase cascade
Parent terms: is a regulation of MAPK cascade; is a positive regulation of intracellular signal transduction
Regulates: positively regulates MAPK cascade
Child terms with annotated genes: positive regulation of stress-activated MAPK cascade (11); positive regulation of MAP kinase activity (2); positive regulation of JNK cascade (46); positive regulation of ERK1 and ERK2 cascade (85); positive regulation of ERK5 cascade (2); positive regulation of p38MAPK cascade (11)
